normal nonsense-mediated decay
Schizosaccharomyces pombe, PomBase single-locus phenotype annotations

A cellular process phenotype observed in the vegetative growth phase of the life cycle in which the degradation of messenger RNA (mRNA) molecules that contain nonsense mutations is normal (i.e. indistinguishable from wild type).

Identifier: FYPO:0003947
Synonyms: normal NMD; normal nonsense-mediated decay during vegetative growth; normal nuclear-transcribed mRNA catabolic process, nonsense-mediated decay
Parent terms: is a RNA metabolism phenotype; is a normal cellular process during vegetative growth; is a nucleic acid metabolism phenotype during vegetative growth

Genes whose perturbation gives this phenotype (2):
- mnh1 (protein mago nashi): mnh1delta (deletion, transcript expression level) PMID:20360683
- rns1 (exon junction complex associated RNA-binding protein Rns1): rns1delta (deletion, transcript expression level) PMID:20360683
